microRNA set: Smg6
Species: Mus musculus
Database: miEAA, miRTarBase mature

microRNAs (1):
- mmu-miR-7b-5p
